Transcription factor: AGO2 (Argonaute 2) (part 3 of 3)
Species: Drosophila melanogaster
Database: TFLink, small- and large-scale evidence

Targets, continued:
DAAM, key, CG14990-RA, dao, Usp5, Reepl1, Skp2, CG14933, CG32483, CG32147, eIF2Balpha, CG1492, RpS30, Asciz, Usf, Nxf3, l(1)G0004, Trim9, Nca, Sema1b, CG14322, CG5664, NELF-B, eIF2Bgamma, stmA,
CG7536, spt4, BaraC, CG46311, BcDNA.GH07921, alpha4GT1, CG42671, CT19744, CG10132, CG34150, Tret1-1, GC, Su(var)2-10-RG, Cad87A, CG17549, CG44094, CG5250, Rgk2, Cat, CG14696, Ance, CG4831, CG3520, BcDNA.GH04922, CG10164,
Src64B, CG8180, sra, CG17494-RB, CG7950, DCP2, jog-RB, Eip63E, CG42336, l(2)gl, CG5715, Hakai, CG1764, sti, CG13631, l(3)82Fd-RG, Akt, mEFG1, GluRIB, Panx, DIP-beta, CG15535, CG1909, CG14351-RA, ph-d,
CG12341, eyg-RA, Fgop2, Prx3, CG15172, ATPsynF, PCNA, lok, mahj, CG11241, CG14312, SecS, CG4287, GNBP3, dhd, Regnase-1, CG34417, stx, CG10680, CG46310, HLH4C, His3.3A, hts, meso18E, bug,
mxt, CG2865, sofe, ScsbetaG, lncRNA:CR32368, HDAC1, Arc2, TfIIS, M6, Lon, Ltn1, l(2)SH0834, smp-30, dia, Nup54, Dis3l2, l(3)05822, Swt1, Mtap, Dscam2, CG12106, Rap2l, CG11000, Pi3K59F, Larp4B,
Arpc2, cyp33, RabGGTa, ben, trv, orb2, CG9356, bbc, MED31, CG9003, Spn88Ea, AGBE, Gpo1, Top1, NKAIN, CG7420, HIPP1, Paris, scrt, Atg13, ClpX, PTP-ER, CG14795, Gnptab, CG10713,
Nlg4, CG10444, CG8927, CG42306, fzy, Mvb12, CG5746, CG42613, CG11523, Asator, deltaCOP, CG31715, Ric, pre-mod(mdg4)-H, ReepA, salm, CG5541, Dyro, sano, CG8132, CG42832, inc, RpL36A, CG3408, CG34359-RC,
Sirt7, Nhe3, edl, CG30419, rhea, Tl, CG11414, CG15673, SdhBL, CG4452, Asap, Mondo, CG31224, Wdr33, CG32708, para, Glo1, Rab39, puc, CG11737, Gp150-RC, CG3009, Sirup, heph, MBD-R2,
mRpL47, eEF1delta, CG5554, CG8679, PolH, CG12910-RA, Aldh-III-RE, su(w[a]), CG12851, CG9590, Rpt6, CG7656, CG30427-RC, CG8768, CG33714-RA, RpL31, Atg9, MICAL-like, RpS23, CG5004, CG32432, CHKov1, Kua, CG31033-RB, Ten-m,
Rab7, CG31612, CG17689-RA, kin17, mrj, wech, CG5916, Nulp1, Pfas, Nopp140, RPA1, CG4826, pasi2, Vha14-1, RpL13, Ddx56, Rcd2, Tie, Syb, dnr1, CG13339, Pex6, PolA2, CG8765, Strip,
CG15443, CG32473-RC, cN-IIIB, Blos1, Galk, CG11723, Cap-G, grsm, Tk, l(3)82Fd-RM, CG32717-RA, EMC2B, HP5-RB, GCC88, CG15004-RA, Yif1, Srp54, Jupiter, Ir48c, CG5292, Zif, HERC2, CG7386, Flacc, D12,
Rpi, nAChRalpha5, pelo, CG11537, Nprl3, PpD3, Nhe2, CG33080, Mcm5, aru-RA, CG8389, CG17378, Lrpprc2, zf30C, tum, mh, wuho, CG3091, mura-RC, ASPP, CG14435, CG1275, Sap130, Rab8-RA, Socs36E,
CG7453, MESR6, Grx3, CG6178, CG11776-RA, CG1092, p130CAS, CG13921-RC, CG33941, Ugt49B1, CG34354, Hacd2, shn-RC, CG1941, CG4854, CG13966-RA, Agpat1, CG11601, nemy, CG34308, CG15482, pad, koko-RF, Gapdh2, Reck,
atl, tal-1A, IntS11, CG31125, krimp, Got2, CG13398, Rop, Gld, btz, CG45085, apt, Cad96Ca, adp, eEF2, CG15695, CG34346-RD, Cyp40, Fem-1, 7B2, CG10418, sub, CG10171, CG30051-RC, gammaSnap2,
ro, AnxB9, CG32264-RF, CCS-RA, CG8031, Vav, PIG-Z, CG34310, CG13897-RA, beat-IIa, dpr18, Sema5c, CG13117, Dlg5, CG17754, CG4042, CG42507, morgue, CG17786, Rab26, CtsK1, PPP1R15, Set8, CG10373-RA, smo,
Fer1HCH-RB, UBL3, Fbxo42, CG11257-RA, CG9150, CG8093, CG42354, Spase12, Ankle2, hbs, CCDC53, Pdcd4, ppk12, Dcr-2-RA, Nagk, ATPsynCF6, UGP, CG8388, CG32955, Hmt-1, Teh1, CG15715, CG15739, CG42361-RA, Hsp70Aa,
CG32069, Mur2B, kek2, Rpn10, CG32541-RA, Toll-6, mRpL38, Drice, Etl1, CG1824, CG6482, dpp, eco, CG42402, Hacd1, Men-b, CG8229, Rrp1, l(1)10Bb, UQCR-C2, NiPp1, waw, CG31848, PCB, sba,
eIF1A, mRpL11, Pkn, jim, ND-20, MFS9, Prat2, ksr, GCS2alpha, RasGAP1, CG11902, fas, nahoda-RB, scny, Marf, Sc2, eEF1beta, osp, CG10445, IntS14, Nup58, Klp98A, Synj, CG3776, Nna1,
pkaap, Teh3, Fur1, Ack, Rgk3, CSN8, DnaJ-H-RB, CG5359, CG7275, bai, CG12211, Idh3a, Zyx, CG31493, Hs3st-B, CG3223, Naxe, Hmu, Socs16D-RA, CG31038, Hsdl2, CG33695, wor, gem, CG11617,
CG30122, PDZ-GEF, CG17264, ca, Pxt, CG11069, GstS1, stl, ABCB7-RA, ALiX, Anp32a, CG5478, tzn, CG34034-RA, Oli, MAN1, CG4318, Dscam1, Ubr1, oys, Gyc76C, AIMP3, rush, eIF3g1, CG6878,
ND-15, mRpL9, haf, SRPK, inaF-D, CG12986, eag, CG10026, CG12773, RabGGTb, CG2875, mfas, Jabba, ERp60, CG14481, CG14668, Mocs2A, svr, CG3436, CG2972, Sgf29, Ubr3, CG7744, CG32708-RA, CG12814,
CG34114-RB, CG8500, CG31809, CG3038, Sod1, Myo61F, galectin-RA, Strica, CG7044, Surf6, mub, CG17648, CG42325, Cyp12a4, vimar, ReepB, CG11638, htk, Rca1, nej, Doc2, MsR2, ph-p, CG7668, mt:CoIII,
galla-1, Atg17, Sep4-RG, HnRNP-K, Sdhaf3, Srp72, Ptx1, Invadolysin, Ptp69D, mRpS10, hbt, LTV1, Ran, Syt4, tin, ens, Naglu, Hus1-like, Nap1, cype, Dbct, Prx4, CG4820, RyR, Psi,
CG15628, RpS28b, CG8939, Gclc, CG6683, Tmem214, Tusp, CNMaR, CG4036, Dh44, Kah, Mst85C, CG3308, Prx6c, SkpB, Sirt4, pds5, fend, Pef, Taz, kug, CG8531, bves, mfas-RJ, VepD,
su(f), CG5758, CG1632, Adar, mthl2, blot-RC, CG17625, Rim2, Prosalpha2, DCTN4-p62, CG5853, babo, jb, CG42784, tara, ND-B12, Acbp1, CG12159, Ype, CG6654, bs, Gyc88E, Psc, CadN2, CG17319-RA,
unc-13-RC, CG32544, Gfrl, CG34215, CG8004, CG15308, Syt12, CG30349, Ntl, cnc, RpL23A, fdl, Top3beta, CCT5, RapGAP1, spdi, CG1463, CG8446, Elovl7, UQCR-C1, mt:CoII, CG6638, mew, eIF4H1, lbl,
CG14036-RA, sn, CG6567, Aps, Obp47b, Root, CG42260-RA, PGRP-LF, Cngl, CG42676, Npc2b, RpL36, sei, CG13692, mus302, Sema2a, sea, Septin4, sda, CG14796-RA, Not1, RhoGAP1A, pzg, hbs-RB, eRF1,
CG7914, CG34423, XNP, IleRS, pll, Syx17, Buffy, tacc, RpL22, Drep-2-RC, Zcchc7, REPTOR, Prp3, onecut, CG44838, foi, CG5445, CG7879, Sans, MKP-4, Cyp12b2, REG, Cka, ssp2, Seipin,
lz, bab2, WDR79, bl-RB, Ugt302C1, l(2)k09848, ScsbetaA, Brms1, SCCRO3, CG32547, Stoml2, ttm50, CG3198, skd, Serinc, sand, CG42238-RA, ptc, ebd1, vap, CG15362, ATPsynbeta, Rpt4-RA, CG33199, Lac,
CG9469, Try29F, CG11686, CG3719, Rpt1, Kat60, CG2617, CG42286-RA, en, Src42A, CG12769, Kdm2, aft, RhoGEF2-RD, Wnk, gce, Ube4B, Men, CG31030-RA, CG16718-RB, CG30183, CG8908, MESK2, Liprin-alpha, Tnks,
Wdr92, spab, Tsp39D, CG12576, Slbp, Spc105R-RA, CG42594, ergic53, CG33484-RA, crb, CG14244, tkv-RA, Ho, comm2, mRpL48, CG13689, CG4404, Pk92B-RC, CG4991, Clic, CG33143-RC, Brca2, polybromo, Top3alpha, Drl-2,
CG32425, Gr97a, CG11257, Ykt6, CG12155, CG1792, Arp10, CG14015, heca, Snoo, CG33513-RC, rno, Nemp, CG6928, ETHR-RA, beg, 1, Ufc1, CG32705, itpl1, sut4-RB, hng3, Sry-alpha, dpr19, srp,
mmy, BORCS7, mRpL32, Mocs2B, Noa36, CG5849, PolI, Dip-C, fd102C, CG3939, Tango10, side-III, EMRE, Xpd, CG11279, yki, Gen, mRpS31, CG13770, Acox3, nAChRbeta2, Bre1, Tre1, spel1, 2mit,
cac, UQCR-14, ssp6, tal-AA, CG17186, eIF2alpha, alph-RE, CG33017-RB, NANS, Inx2, CG3847, CG13116, Tsp42Ee, CG10565, CG7565, mus312, CG12541, wde, abs, mamo-RC, mbt, mRpL22, Tim9a, CG5381, CG1316,
Hinfp, Vps28, Tmtc3, Aldh-III-RI, Coa8, CG42313-RA, l(2)k09913, fat-spondin, Sytalpha, CG14414, NFAT, ball, elgi, Chpf, mus304, CG33144, Hsp60A, ETHR, GLaz-RA, mei-9, Prosap, Dok, angel, Vsx1, CG12299,
Rpt5, Septin1, Pex5, CG4676, Ge-1, Targ3, Mgat1, tau, CG3698, aos, Prosbeta5, CG13372, side-RB, retn, SF1, ix, CG3862, Pgant5, CG11436, CG14207-RA, Rpn11, CG32108-RA, Ak1, CG10634, CG32099,
msd1, eIF4EHP, CG30039, CG5653, CG18011, hob, CG10194, Gbeta5, BCAS2, Sbds, CG34331-RA, msl-1, Eip78C, plexA-RB, CkIIalpha-i1, CG5196, TyrRS-m, Rtnl2, TppII, CG42535-RA, CG13868, betaTub60D, Amun, pre-mod(mdg4)-X, tna-RB,
CG9813, CG12617, CG9752, CG30089, Hph, Spt-I, COX8, chif, Cp110-RC, CG11444, Drep4, Idh3g, CG3253, CG11034, CG9175, Xpd-RA, nSMase, CG10220, Jasper, CG3226, Indy, Cdc14, CG7115, Ccdc85, ValRS,
phr6-4, Nup43, muc, CG5674, Ppt2, CG32276, CG32264-RE, C1GalTA, CG7739, Lint-1, RpL41, Kank, bgm, Rubicon, DnaJ-60, CG5823, TMEM216, esg, CG9890, Sox102F, nimC1-RA, CG6685, CG9798, CG12204, stumps,
p8, CG13085, DIP-kappa, Ugt303B2, CG6006, Jhe2, Elk, CG10854, dpr8, CG9451, CG6707, CG31522-RD, CG14767, Pi4KIIIalpha, beta4GalNAcTA, CG44422, CG31998-RA, cdi, wwk, bou, CG13671, cdm, CG31063, CG12910, jub,
CG18428-RA, Tmx3, CG4199, CG43861, squ, CG10486, Fim, CG13515, CG13800-RA, mbc-RA, CG13108, pigeon, CG1360, beat-Ic, CG4267, AdipoR, CG16799, kis-RC, TAF1C-like, cora, CG10949, Hsp68, CG7379, Vha16-1, TfIIEbeta,
ths, sktl, CG2260, Hayan, Rdl, mRpS6, CG12182, CG7341, CG9436, PPO3, mt:ND1, Cyp1, Karl-RB, Pura, caly, kay, bol, pio, prominin-like, Ack-like, Mtpalpha, Rich, Osbp, CG33514, Rpn8,
VGlut, Hsp26, CG8176, CG14971, gce-RA, Pgant1, Pex12, CG4554, MED20, Atg8a, Scamp, CG3740, betaTub56D, dpr3-RA, Apc, Cph, CG2202, CG44774, Smox, Coq7, bma, Prim2, CG5151, Cdc6, pico,
Cdc37, Sdb, Rhp, CG5080, RpL24, eff, CG13970, CG5114, Pino, Isha, CG33203, Cmpk, vn, Sur-8, AcCoAS, H15, CG8915, Mrp4, CG31789, CG32473-RA, CG8159, YL-1, kis-RA, CG12863, trem,
CG15120, RpS10b, Drsl6, CG10510, CAHbeta, CG12024-RB, olf186-M, scyl, lace, CG7166, Cyt-b5, CG33275-RC, endos, CG11560, olf413, CG43736, Mmp1-RD, mRpL52, conv, GABA-B-R2, Abp1, nvy, CG10486-RB, Df31, modSP,
fzr, Gip, Fim-RC, CG5646, ogre, Mms19, Slmap, CG13123, CG31688, dmrt99B, CG15435, lectin-22C, Srp19, igl, CG33977-RA, Vps45, CG32164-RA, Iru, RNASEK, RpS13, gzl, jef, hang, CCT6, pst-RE,
Hers, CG17612, cpo, Hsp110, Spred, Tbcc, Taf7, spz3, CG32206, CG7675, Patr-1, daed, CG14805, BBS1-RA, dro6-RA, Sox21b, viaf, Lrch, Sep5-RB, CG11076, ScpX, Acsf2, snRNP-U1-70K, Tsp42Ej, eIF3i,
unc80, CG31763-RA, Tim8, Hrs, CG10859, msl-2, Zmynd8, pre-mod(mdg4)-Z, CG15067-RA, del, botv, RpL24-like, dmrt93B, Got2-RA, Rbp1-like, vib, CG8910, Mppe, cno, Vha36-1, CG34400-RF, dp22, CG10057, hdm, FoxK,
CG14646, CG43326, Sbf, Desat1, nrv1, Naa15-16, UbcE2H, Polr3A, mRpL34, Nmdmc, FucTA, tral, Zip89B, Nnf1a, Nab2, bon, lush, dx, pdgy, mfas-RO, CG5466, CG5355, Grx5, Cdep, CG15236,
twit, bbg, Coq8, mRpL45, Pde9, Su(z)2, armi, betaTub97EF, HBS1, CG4360, Atox1, beat-IIb-RA, Patsas, px, CG44303, Dp, Ubi-p5E, CG4098, CG8924, poe, wit, Pih1D1, nwk-RA, CG4239, mRpL44,
chb, CG3078, mbf1, CG18213-RB, CG42495, ND-B22, Pnn, CG12730, CG10353-RD, CG12091, Atf-2, CG11353, CG7058, Sp212, htt, Cks85A, CG32683, CanB, CG11456, Ccm3, Yeti, Tsr1, mop, CG30122-RB, Ssdp-RB,
CG15365, CG9643, PI31, Imp, btsz, CG7213, mspo, CG30338, Mitofilin, Atg4b, Rab32, BRWD3, CG12605-RC, dlt, Art3, GAA1, CG15514, CG43795, Rnmt, zda, Stt3A, Nep1, Wdr37, pcs, esc,
Saf6-RA, feo, Ptip, Kap-alpha1, CG14200-RA, papi, Tep3, ICA69, Pp2B-14D, RpS12, Mpcp2, CG31710, wdb, tws, Sh, bor, BcDNA.GH08789, CG3085, CG16736-RA, Eip75B, CG7220, CG10355, MsrA, FucT6, CG43324,
CG5828, Ca-alpha1D, Graf, CG2059, Drak, Srg3, GlcAT-I, rod, ocm, lark, retinin, CG30105, CG6664, CG8036, NijA, CG3587, CG42775-RA, nSyb, Sesn, eIF2Bepsilon, p38a, Raf, CG9536, nebu, Coq10,
Cbp80, w, CG15891-RA, CG1074, Nup35, side-IV, CIAPIN1, Dcps, GstE8, Mco4, UbcE2M, CG33056-RE, CG31191, slx1, GluRIA, Lst8, CG11454, Ubc4, CG32944-RF, nmo, CaMKII, CG45071, Ino80, imd, CG3894,
CG5886, tou, cathD, Egm, CG33232-RA, Nrg, enok, CG15046-RA, Klp10A, TepIV-RA, lilli, CG17838-RE, unpg, mtd, ago, sni, Polr2I, CG34348, RpL10, CG33543, ATP6AP2, Alr, CG31793, CG13813, CG4119,
CG42239, Mpp6, CG4972, Klp68D, bif, Eip93F, Uck, RPA3, qm, Prosalpha3, Strn-Mlck-RB, Nt5c, CG33474, Hsp22, CG10011, CG13288, ATPCL, Tsp3A, SP1173, ova, ClC-c, CG8526, CG3902, Srrm234, Fic,
Trc8, CG6765, MCPH1, car, Svil, MTA1-like, RagC-D, CG11870-RC, CG9372, RpL29, CNPYb, RpLP2, CG8187, CG1233, CG42700, CG43845, Or88a, SelG, stan, CG9855, swa, CG7974, mRpL30, Gycbeta100B, Grip,
krz, Glyctk, Nf-YC, Fbw5, toy, RpS6, slmb, tio, ctrip, yrt, Lgr4, HDAC6, CG14995-RC, obe, Gale, CG31141, CG7227, CG17260, CG1907, polo, CG11317, mth, Pi3K92E, CG7991, HipHop,
CG4238, Sf3b3, CG30484-RA, p190, CG15465, Nup214, r2d2, Jarid2, ppl, Sec31, CG15083, CG10516, cbt, CG6333, Caf1-105, geko, CG13954, beat-Ia-RA, cad, CG7546, CG15747, CG34135-RB, Nlg2, aph-1, PGAP3,
Shawl, l(3)mbt, Plod, Pez, CG17568, Set, Zip48C, Blos3, tank, CG2211, Uev1A, NaCP60E, Chchd2, Pyroxd1, Urod, cni, CG42343-RF, iPLA2-VIA, Alg1, mTerf5, path, RpL13A, RhoGAP18B-RD, CG2656, AsnRS,
NtR-RA, CG14613, CG4866, CG5989, Pdp1, cutlet, Cap-D3-RA, dtn, MFS16, CG18265, tub, EbpIII, hoe2, Pex23, magu, CG31122, CG9577, BcDNA.LD34475, CG46491, GCS2beta, eIF4A, CG42258, CG10340, Hr3, Orc5,
OstDelta, GstE10, upd3, N, neb, CG2921, ATP8B, SerRS, CG1146, CG10646, Alp1, CG15356-RA, Nmdar1, CG5001, Poxm, l(2)k09022, CG30379, CG15012, Ubi-p63E, mRpL49, LpR2, Tsp42El, CG32377-RA, CG14712, dm1,
Snap24, Eip74EF, CG31169-RB, CG16787, icln, Vha68-1, TTLL4A, SoxN, CG2889, superdeath, bero, Dso2, CG5567, CG5953, Ac78C, CG16736, CG3770, Ubc10, ms(3)K81, pre-mod(mdg4)-V, roh, fred-RA, CG9795, CCT2, CG4911,
CG7029, mys, CG15784, CG15611, CG17385, CG7791, eIF3a, CG8861, jar, CG13375, ArfGAP3, Prp8, CG2076, Sucb-RA, CG1213, Timp, CG5558, GatA, CG13408, dbeta3GnT, CG4596, Bruce, CG33995, IFT43, cu,
CG2218, CG12128, geminin, CG10731, CG31195, CG12194, Rad23, qsm, p130CAS-RA, cass, CG10517, pyd-RJ, rpk-RA, CG13101, Rpn9, CG32221, kirre-RA, Pbgs, CG18622, Smg5, CG7148, CG17219, Rpp20, CG3529, Sptr,
CG17660, CG7997, CG46306, RN-tre, PolD1, CG42536-RA, Polr2A, ChLD3, Mov10, Asx, fs(2)ltoPP43-RA, Alhambra, CG17337-RA, Unr, Nf1, Cap-D3, CG7985, rdgB, VhaAC45RP, Mio-RE, hebe, CG31098, CG32195, CG3703, Lst,
gs, Tim22, CG10053, Coq9, CG16956-RA, Nepl8, bora, e(y)3, CG34315, CG9143, SH3PX1, toc, Calx, sinu, Vps2, CG31123, emc, CG11125, CaBP1, beta'COP, CG30345, CG13012, eIF3m, cn, Prp4k,
RpL17, RpS27A, ZIPIC, kn, CG3184, hng2, CG3909, CG32679, CG34424-RA, CG13995, Liprin-beta, HUWE1, CG5056, CG14326, mRpL50, CG3156, CG18507-RB, Tbc1d15-17, CycY, trmt10a, CG9480, Arp8, CG10914, nrv2, CG17266,
wgn, sstn, Got1, CG7849, Syngr, Dic1, blw, twin, c12.2, CG1172, Atxn7, Arc1, E(Pc), CG12338-RA, mdcds_23070, Atg5, CG6937, CG31388-RA, CG2321, pain, CG13912, Edc3, CG10019, CG43219, D2hgdh,
Rrp45, mip120, CG13054, Snr1, Pdss2, THADA, Ada3, CG3777, 14-3-3zeta, MFS3, CG17233, CG7523, Nipsnap, eIF3j, Msr-110-RC, CG31038-RC, CG13220, CG12768, Nsun5, RpS19b, CG12384, YME1L, Nmdar2, unc-119, Snx3,
Syp, pre-mod(mdg4)-Y, Herc4, CG11857, CG14650, CG17328, T48, Tip60, crp, CG10804, lmgA, ppan, Dredd, Zw, Gel, vari-RB, Lsm12a, Ntl-RB, rempA, CG14196, CSN4, capu, Lrt, Tbh, CG18273,
Orc3, dmt, GAPcenA, comm, beat-Va, Sec8, Bsg, Usp14, Eip63F-1, vari, pre-mod(mdg4)-G, Cip4, CG5439, CG31636-RA, CG17985, Vha68-2, Rlip, CG13886, vlc, CG42486, HP5, Dek-RC, Pfrx-RA, BcDNA.GH06717, SmD1,
CG4041, CG7970, Der-2, CG1951, l(2)10685, CycB3, kel, CG32301, Naa60, Paf-AHalpha, GATAd, mei-S332, pb, pck, CG31772-RA, Mlc-c, Ant2, Fit1, Doc3, Tbp, CG12075, CG10543-RC, CG1738, Kcmf1, Alas,
SrpRbeta, HINT1, CG1486, sens-2, Atg18a, RhoGAP15B, CG7120, Prosbeta3, CG31974, CG10462, CG42674, mRpL2, nac, Polr2E, Dbp73D, CG3860, CG3277, Oga, Nmt, CG14907-RB, CG11110, Glt, CG11073-RA, AdamTS-A, Sf3a1,
Glut1, Lcch3, Pfdn5, CG32700, RhoGAP71E, CG17636-RA, LysX, CG3548, MRG15, Psa-RA, Poc1, CG14990, sns, CG1812, CG5087, Tsp26A, Tsen15, ND-75, KP78a, mrn, stv, CG13794, Ten-a, CG4168, PQBP1,
brat, Torsin, alphaTub84D, PlexA, Nt5b, CG42402-RC, xmas, mthl8, Eglp4, CG8578, jp, Swip-1, CG9328, CG17090-RA, Scr, GLaz, speck, CG13850, mura, CG7772, CG31041-RA, yuri, CG31279, CG14074, CG42404,
CG2176, MED25, Arfip, Hr39, Tlk, alpha-Est8, Rgl, if, CG9147, Trap1, CG12104, spict, Usp7, CG10508, Ctr1B, dnd, KaiR1D, CG5002, ACAT, CG32043-RC, dmGlut, CD98hc, Coq2, ci, mud,
RagA-B, Daxx, Pss, CG12769-RB, blow-RA, sog, alphaTub84B, CG18067-RA, Hmbs, CG32763-RA, ics, Axn, l(3)L1231, Tmem18, Naprt, Vhl, Cdk2, hay, CG12213-RB, Su(P), CG5340, CG8326, Exn, CG9626, Pgant9,
Pi3K21B, CG11777, CG11597, e(r), CG7488, CG8929, CG17508-RA, ari-1, CG13088, kri, ND-ASHI, Treh, CG6195, B4, CG42524, CG4949, Cbp20, CG14558, Ark-RB, CG32579, pre-mod(mdg4)-AE, CG32243, Unc-115a, RpL27A, CHMP2B,
dpr17, CG14438-RB, CG13531, CG13004-RA, CG10286, RpL19, CG11970, rk-RC, RpL40, Gtpx, CG7518, santa-maria, Arl1, bip1, Sp7, CG12121, Lis-1, HPS4, Ist1, Pak, Rh4, exo84-RA, BcDNA.GH02439, RpS18, Rcd5,
anon-WO0118547.139, unc-13, CG42741, JhI-21, CG42322, mirr, Pa1, CG8435, JIL-1, CG17272, mtTFB1, CG6357, CG30020, KCNQ-RE, Traf4, eIF5B-RB, Hmu-RA, HDAC4-RB, CG5149, CG45263, CG7384, PIG-L, Su(var)2-10-RI, beat-IIIa-RA, Arc42,
CG32306-RD, CG3364, Mer, CG42240-RA, Eaf, ave, CG1265, CG12746, hfw, gpp, scro, Bmcp, CG13334, CG10527, Ntf-2, JhI-26, Gs1l, Sr-CII, CG33298, CG12765-RA, CG46309, CG43367, HPS1, E23, Nup205,
CG14186, Ets98B, Not1-RE, CG3163, Epac, HDAC6-RB, mus101, CG11964, tkv-RC, CG33143, RAF2, MESR4-RB, shop, GYC, CG14543, rdo-RA, Mgstl, Moe, rtet, bdg, CG16798, mt:ND4L, Leash, Rtnl1-RD, TkR86C,
Dpm3, hoip, Npc2a, CG8810, wek, CCT7, Hrb27C, CG12795, CG14830, Rheb, kst, CG4282, CG31230, Cubn2, CG6583, Gprk2, CG33274-RA, CG2909, Gpdh1, corn, Tapdelta, CG15760, CG8237, Doc1, Dus1,
RpS4, repo, CG8461, MYPT-75D, Pop2, CG14207, tay, heix, CG10931, CG13551, CG32832, CG1896, Sema1a, sowah, CG17636, Lpt, CG32107-RA, fs(1)Yb, shu, MCU, Dscam4, CG43739, Golgin97, Rbsn-5, Mkp3,
CheA56a, RhoGAP92B, unc79, Tsf3, Dmtn, CG4049, Anp, Capr, CG12054, Dll, shep, rgn, CG15073, Naa80, CG8064, CG5180, Prosbeta1, CG31211, CPT2, CG12025, Nup37, RpLP1, CG6769, PyK, Vps39,
CG12214-RB, Sras, Fib, bgcn, Wdr62, Vdup1, ida, CG14762, myo, mthl1, SP555, fbl, stet, Orc4, CG30015, Pif1B, psh, CG5275, PKD, RhoGAP19D, CG5043, Ca-alpha1T, CG32267, CenB1A, TM4SF,
Actn, CG42536, l(2)05287, Nep7, CG10600, Sara, Mrgn1, soti, CG11655, CG34159, prg, maf-S, Ctr9, CG34001, rdog, GNBP2, beta-Spec, RpL23, wry, CG4440, Grip84, Patj, Pomp, Tsf1, mnd,
mora, CG13511, CG34034, CG15814, CG15317, cg-RF, CG17839-RC, ZnT41F, tmod-RC, Mesh1, Ndae1, CG42307, CG13630, mRpS16, CG14545, CG5805, SdhD, Dolk, Svip, CG6287, gammaTub37C, CG11309, Bruce-RA, CrebA, CG4511,
CG12849, oxt, Dna2, CG9332, Ih-RF, CG12320-RA, Zwilch, CG33017, CG42240, RhoL, Pdk1, Hr38, CG11147, CG6001, Irc, RpS21, DPCoAC, pn, Arf6, CG6163, CG6428, rdo, CG30091, CG9775, BcDNA.GH06193,
CG6310, ssp, dikar, did, DIP-gamma, CG8675, Ip259, rn, mRpS21, Ac3, CG1227, CG7889, CG5577, Nup98-96, CG4577, Tusp-RC, Prat, Ube3a, CG33138-RA, kune, cranky, LSm7, GV1, rho-6-RB, CG32409,
CG32573-RA, LysRS, CG17002, wcd, CG7139, neur, CG42514, CG11811, CG9646, Cdc27, eIF2B-gamma-RA, xit, CG31808-RC, Eglp1, Sh3beta, CG31140, CG33791-RB, enok-RA, RhoBTB, red, Acf, Caf1-180-RB, CG6340, CG17159, chinmo,
CG10384, mms4, disco, CG8369, kek6, tant, CG13698, fas-RA, Ipo9, CG14669-RA, CG6325, sloth2, CG6785, Hsc70-4, DNAlig3, pippin, CG45092, su(Hw), CG10254, rib, PolZ1, amx, cher, CG1965, CG17292,
ps-RK, GstO2, mor, Prosalpha7, ZnT63C, Sos, RpS15, CG16974, Diap1, THG, DZIP1, cact, Art1, RpL14, Naxd, g, L, sdk, Rchy1, Rab30, pre-mod(mdg4)-E, CG14053-RA, wun2, sw, LRP1,
7B2-RB, Strn-Mlck, CG7149, Pus10, CG7289, Sik3, kat80, Tim9b, CG2765, tj, grass, CG18213, smog, pk
